Disease: Bombay phenotype
Species: Homo sapiens
Database: GenCC gene-disease validity submissions
Identifier: MONDO:0014763

Genes (1):
- FUT1 (fucosyltransferase 1 (H blood group)): limited (autosomal recessive, PanelApp Australia) PMID:7912436 PMID:21804525
